Organism: Homo sapiens
Source: Enrichr library Jensen TISSUES
Set type: genes or proteins expressed in a tissue or cell type
Resource: http://tissues.jensenlab.org/

Genes (182):
CXCL10, NANOG, POSTN, ENO2, PDPN, JUN, CXCL12, LEP, MET, TGFB2, AKT1, IFNG, IL7, LIF, ITGB1, TNFRSF1A, MMP14, ENG, MMP3, BMP4, CCL2, KERA, PDGFRB, MCAM, DCN,
IBSP, IL2, DPP4, PRL, ANPEP, MMP2, PTGER4, FLT3LG, NGFR, PLAU, PTPRC, IGFBP1, SDC1, MMP1, MMP13, RPS5, CD4, CTSD, CCL5, BMP6, MMP7, WNT5A, IGF1R, IL1B, CXCL13,
LTBR, BSG, BMP7, GFAP, CD19, IL10, CSF1, ALCAM, CCL3, CDH1, TERT, MME, CD38, PTHLH, FGF7, KIT, DLL1, THY1, IL11, TP53, EGF, FLT1, IL4, SOX9, CXCL1,
CCND1, KITLG, TNFSF11, VWF, ANXA5, SHH, ESR2, ICAM1, MMP11, POU5F1, ACP5, PLAUR, ACAN, SPARC, DKK1, FGF13, IL1A, TIMP2, PGR, CD34, SP7, OSM, NCAM1, FLT4, HOXA10,
SOX2, ITGAM, VEGFA, TIMP3, NES, S100A4, IGF2, THPO, VCAM1, IL3, FGFR2, AR, SERPINE1, CD68, HGF, MCL1, ITGA4, CD44, ANGPT1, EPO, NGF, CD8A, BGLAP, NOTCH1, CSF2,
PPARG, TNC, TNFRSF11A, PTGS2, CASP3, CCL21, RUNX2, HBA1, IGFBP2, TGFB3, HBEGF, HIF1A, BMP2, CYP19A1, FLT3, TIMP1, CXCR4, PGF, TNF, INS, MYC, MAPK3, GJA1, VCAN, IGF1,
BDNF, CCL19, IL6, ESR1, CCR5, STAT3, FGF2, PSMA7, IL15, JAG1, TNFRSF11B, CORIN, CTNNB1, PTH, CXCL8, IGFBP3, PROM1, CD248, CD40, KDR, CCL4, IGFBP4, CSF1R, NT5E, RPS27A,
EGFR, TYMP, CSF3, SPP1, TGFB1, ITGA5, MMP9

Set: Stromal_cell
